Disease: congenital disorder of glycosylation type IIq
Species: Danio rerio
Database: Alliance of Genome Resources disease annotations
Description: A congenital disorder of glycosylation type II that has material basis in an autosomal recessive mutation of the COG2 gene on chromosome 1q42.2.
Identifier: DOID:0070269
Synonyms: CDG2Q; CDG IIq; CDGIIq; COG2-CDG; COG2-related congenital disorder of glycosylation; congenital disorder of glycosylation type 2Q
Parent terms: is a congenital disorder of glycosylation type II; is a autosomal recessive disease
Evidence codes: IEA electronic annotation

Associated genes (1):
- cog2 (component of oligomeric golgi complex 2): implicated via orthology, IEA based on COG2 (Hsa)
